C2cd2l
Mus musculus, miEAA, miRTarBase mature

microRNAs (6):
mmu-miR-1195, mmu-miR-490-3p, mmu-miR-3089-5p, mmu-miR-1199-5p, mmu-miR-1896, mmu-miR-5135
